Organism: Caenorhabditis elegans
Source: Gene Ontology annotations
Aspect: molecular function
Evidence codes: IBA biological aspect of ancestor; IDA direct assay

Genes annotated directly (6):
- drap-1 (Transcription factor CBF/NF-Y/archaeal histone domain-containing protein): enables, IBA
- snpc-3.1 (snRNA-activating protein complex subunit 3): contributes to, IBA
- snpc-3.2 (snRNA-activating protein complex subunit 3): contributes to, IBA
- snpc-3.4 (snRNA-activating protein complex subunit 3): contributes to, IBA
- tbx-2 (T-box protein 2): enables, IDA PMID:25873636
- zip-10 (Transcription factor zip-10): enables, IDA PMID:29664006

Further genes annotated to more specific terms (5):
- car-1 (Protein LSM14 homolog car-1)
- F23H11.2 (TATA box-binding protein-associated factor RNA polymerase I subunit B)
- hmg-12 (High mobility group protein hmg-12)
- pqn-51 (Prion-like-(Q/N-rich)-domain-bearing protein)
- Y48E1B.3 (Geranylgeranyl transferase type I subunit beta;Geranylgeranyl transferase type-1 subunit beta;Prenyltransferase alpha-alpha toroid domain-containing protein)

GO term: core promoter sequence-specific DNA binding
Binding to a sequence of DNA that is part of a core promoter region. The core promoter is composed of the transcription start site and binding sites for the RNA polymerase and the basal transcription machinery. The transcribed region might be described as a gene, cistron, or operon.
Identifier: GO:0001046
Parent terms: is a transcription cis-regulatory region binding
Child terms with annotated genes: RNA polymerase II core promoter sequence-specific DNA binding (3); RNA polymerase I core promoter sequence-specific DNA binding (2)
